NR5A2 (human) (part 2 of 2)
Homo sapiens, Enrichr library TRANSFAC and JASPAR PWMs

Set type: genes with a predicted binding motif of a transcription factor near the promoter
Resource: http://jaspar.genereg.net/html/DOWNLOAD/

Genes, continued:
CD4, HAS3, ZNF429, ARHGAP4, MANSC1, PSD2, UGT1A4, PRPSAP1, CGB5, LRIF1, PCNX1, PANK2, TENT5B, HCRTR1, GPR17, ID3, SNX15, MECP2, EEF1D, SHH, SLC4A2, PLBD2, MBD6, ACTRT2, CFAP410,
MRPS27, PTP4A3, PRIMA1, ZNF559-ZNF177, THUMPD1, ARHGAP22, CD52, ZSCAN32, SIRPA, SPEF1, KCNG4, TCL1A, TLCD3B, ATP4B, ARAP1, ANKRD13D, DEPDC5, FBN3, NETO2, GEMIN7, MYO1A, CCL1, RC3H1, CCDC87, DMRT2,
MRPS12, NINJ1, CLDN14, SAR1A, LSP1, ZSWIM8, UBE2V2, DDB1, PANK1, PIK3R1, CPXM2, PYY, KIN, ZMAT3, C5AR2, DMD, ARHGEF1, CTRC, MITF, LAMA3, CLRN1, CAMK1, CAPN12, SPATA31A5, CHMP2A,
GIN1, NFYB, MTSS2, MINDY1, C12orf75, SPATA31E1, CIPC, TRAF1, SYBU, AP1M1, TSHB, C1orf226, CHST15, CAPN7, ANGEL1, TP53INP2, LOC100131801, ITGB4, GSDMD, ARFGAP1, GYG1, BANF1, CSHL1, STING1, GRTP1,
GPHA2, PIP5KL1, ABHD8, ADAM12, SLFNL1, PABPC1L2B, MYEOV, FAM221B, IRAK4, TRA2A, PTPN21, LMO1, METAP2, ASCC1, PLEK2, GDPD2, TLX1, DAPK2, QRICH2, C11orf96, REG4, UNC45B, DNAJA4, TNNC2, RPL10,
MFAP5, GNG3, BRCA2, KATNAL1, ALOX15, MATN4, SERINC1, ADH5, CDIPT, SVOP, HERPUD1, TELO2, LRRC8C, NRDC, CLDN2, ZNF518B, NT5C3B, MAPK1IP1L, NAT10, VPS9D1, UBL4B, ASRGL1, GFAP, MNX1, SH3BP2,
LINC00482, CYP8B1, PIK3R5, TSSK1B, ARL8B, GLIPR1, MRO, KRT17, CNGA1, TTC31, CHCHD5, FKBP15, ST20, TAGLN3, PLAAT4, APTX, P4HA1, JDP2, CD63, PNPLA3, CDCA7, NIN, EIF6, POTEG, ADAMTS2,
ATOH8, C9orf50, MRRF, YWHAH, C1QTNF1, MED22, POU6F1, FAM90A1, LRRC31, PDCD6, MARK2, PPFIBP2, MIER2, NKX2-1, ERCC2, TMEM184B, HYAL3, PSG6, ZNF528, NRG1, CCN4, NCSTN, SMIM24, RGS7, GSN,
H4C13, ZGLP1, NRCAM, TIFA, FOXE3, STMN3, ERV3-1, CEP68, OPRL1, E2F5, RINL, FCGBP, DNAJC13, TRAPPC14, SLC44A5, TMEM35A, CHRNA9, RBM45, ADCYAP1R1, FBXL13, AKAP4, UBE2Q1, ERCC6L2, SLC45A4, CPA1,
PIK3C2A, KRTCAP3, CKB, UQCRH, SMC6, PXDC1, ZKSCAN4, ATP6V1C2, BLID, KRTAP12-2, TNFSF12, PRMT2IP, TMPRSS4, DBI, DMC1, CLDN18, TRPC7, S1PR4, AMY2A, KLK11, HTR2C, AGTR1, LPAR2, TAFA5, FAM110D,
NARS2, PDE6B, PVRIG, MLH1, KHDRBS3, ASGR2, IGDCC4, TOP3A, CWF19L1, MYO18A, GPBAR1, HSBP1, CALM2, NADK, PTGR1, DNAH9, ACSBG1, GABPB1, BCAS4, C1QTNF3, PHF6, CABYR, URI1, UTS2, PLEKHG7,
CDC26, PMAIP1, COL3A1, FBXO40, ATP5ME, TIRAP, SLC34A1, LARP1, PRAMEF20, CHCHD4, ABHD13, SLC1A7, PFKFB3, ALAD, DHX30, CIMIP1, STAT2, SLC25A35, SMTNL2, SPATA2L, MLKL, WASHC1, CYP2A6, LYZL6, CENPS,
CXCR1, PACS2, DUSP28, HOXA7, TXNRD3, CD99, PPP1R12B, IFNLR1, SFTA3, SPATA22, SPEN, CDS1, NLRX1, MMP8, ASS1, ACD, NUAK2, PIM1, DNAI7, PSMA7, CPSF4, CDKN3, CLN6, MORC3, IL1RAP,
PNPLA6, CD3D, TSSK4, TRIM37, IGFALS, SNX20, PPARA, NUP107, UPK2, ZNF674, MAPK8IP1, SPRTN, KLF1, RIPPLY1, RPS6KA4, HASPIN, BLCAP, HES3, TNFSF11, CTNS, ZNF354A, LALBA, SPATA31A1, DDHD1, XAGE5,
RALGAPA2, UBE2T, KCNJ5-AS1, SIPA1, VCPKMT, POP5, SLC16A3, TXNL4B, PDE11A, ZFYVE27, ANKFY1, SSX2B, MFN2, LCE6A, SRC, AP1B1, IL6ST, ARHGEF28, BCKDHA, CD2AP, SERF2, SLC36A4, GRIN1, CSTF1, C12orf42,
OR2F1, ATP4A, AMN1, NUDT14, LETM1, ZMIZ2, BLNK, PROM1, GAA, C11orf16, PRR14L, CYP2A7, PELP1, ISG20L2, NGEF, MUS81, USE1, COPZ2, DYNLL2, TMEM37, GNS, KLHDC7A, CSH2, GPX8, CFAP221,
CACNB2, ACRBP, MFAP2, LINC02903, SNAP29, DRICH1, C22orf23, CST3, WDR59, SUOX, ATXN7L3, PPP4R3A, TGM5, MYO1G, FNIP2, CTAGE1, WDR75, RTP1, CLCN1, BCAS3, CES5A, C1orf53, GLRX, VGF, RPE,
RBPMS2, CYB561D2, KIF25, CX3CR1, PIK3AP1, SETMAR, SLC4A1, ARRB1, NPR3, PPP2R2B, TUB, CCDC85A, DAW1, RALBP1, RPAP3, TLDC2, ERBB2, F7, HR, CTSS, GATA1, RHBDF2, STAP2, EDN2, MATN1,
RTCB, TAFA3, KPNA3, RTN4R, FLJ44635, TOM1L2, DGKZ, TRAF5, CHRNA6, MYCL, DNAH11, PPP1R3D, ST8SIA1, GATAD1, EDDM3B, SFXN4, GRM4, CADPS, NDUFAF6, FGF1, MAGEA9B, UQCRQ, SPAG16, KRT14, CLPSL1,
SUGCT, ZNF165, ARTN, SPRYD7, HYAL2, SULT1A2, GALE, ST8SIA5, TMEM9B, PSMC3IP, CYP2C8, CATSPERG, OR4F13P, MUC20, OFD1, UBE2J2, NTNG2, ORMDL3, SLC22A12, FNTA, MRPL14, TLE6, SH3BP5, HOPX, PYCR2,
MAP10, LINC01565, TSPAN4, NCAPH, BRWD1, CSNK1A1, AIPL1, LRBA, TREML2, ADAM9, WWTR1, PIGQ, MACROD2, DCAF17, CLEC11A, GINS4, CHST9, DAG1, TBC1D29P, KIF12, RFPL3, SEMA4D, C5orf63, MANBA, OXTR,
TXNL4A, EMILIN3, PLCL2, GARIN5B, TMEM196, KDM6B, GPR155, SP6, CORO7-PAM16, PLCB4, KRTAP10-9, TEDC1, OTUB1, CRYZ, FDX1, LINC01600, P2RY8, UAP1, CNBD1, PEX5, MAGEA11, SCN3B, ANO6, RIBC1, STIM2,
CERS1, NMT2, TMEM218, DNASE1L2, RRP1B, POGLUT3, AOPEP, VPS16, TGFB3, ANOS1, CXorf58, MYH2, CDC42, IL1RAPL2, FBRS, CATIP, KPNB1, RREB1, RBM3, SCN4A, AIRE, KLK12, ANO2, GIT2, CCDC124,
TNFSF12-TNFSF13, SMC4, RNF125, STRA6, APOA1, PABPC1L2A, PDHX, ADIPOR1, MOV10L1, ACAP1, SPATA45, ZNF45, IFI30, GBP3, SEC11C, RIN2, DDX24, MRPL37, ZNF484, ZNF544, EGFL8, EXTL2, PRPH2, GTPBP3, DYDC2,
SFRP5, DDI1, POFUT4, LAIR2, TP53, RIMBP3C, IFT22, KCNK10, MBLAC1, ZNF624, KIDINS220, RGR, RGS5, LFNG, FOLH1B, HDAC1, EIF2D, IQCN, PMEPA1, NLGN2, NEK3, MOGAT3, PSIP1, SORBS3, SMAD3,
GRAP2, IL3, EIF3C, TNFSF14, CIZ1, H3C10, SCARF1, ATF1, LYPD6B, TTL, GSDMB, CTSO, BAD, ACAT1, SCIMP, GAS7, MORN1, ANLN, CLXN, AMPD2, HSFY1, ADAM32, TMEM14B, NFE2L3, OPRM1,
NAPG, STX8, LOC55908, PLCXD2, ATF6B, PDE6H, ABHD16A, ZNF470, FCER1G, GIMAP5, GMPPA, FCRL3, PDS5B, PVR, ATP5MC3, MYH9, COQ7, MTCH2, RCAN2, TMC7, ZNF628, SCP2, MMP19, ANKS3, DND1,
NUFIP1, NEUROD2, EHMT1, LCN12, PDIA5, CNTNAP3B, RPL14, TAS1R1, FPR1, LINC02860, HSPBAP1, PIM2, NBL1, DYSF, SH2B1, LRRC8B, RBPJ, C19orf18, ZNF18, PAN2, GOLGB1, MGP, RANBP10, ZNF454, GABRR2,
SYS1, RUFY1, ACOT9, SPAG9, NCAPH2, SLC19A4P, PI3, TOMM20L, VTCN1, IFT70A, PSD, SCRT1, EFCAB5, USP29, DPEP3, ADIPOQ, RPL10A, TMEM231, EMILIN2, CYP7B1, TSPAN16, OR4K1, SERPINA4, TMBIM6, PHKG1,
KBTBD2, ATP6V0A1, CIMAP2, ZIC4, FKBP7, RMDN2, PCIF1, PHKA1, CA7, TMEM127, LOXL2, ZBTB2, FOXP3, LRRC32, SPATA7, CDK9, TREX1, PCOLCE, EFL1, C10orf105, GRB10, YTHDF2, THRA, SLC6A14, CAMK2G,
NPM1, CACFD1, MRPL49, MRPL46, GOLGA6L6, DUSP19, ZNF529, MATCAP2, NPLOC4, ARV1, POU5F1, EMC4, TPD52, RPL22L1, THPO, ABCG1, SMAD9, CDH24, TM9SF4, LETMD1, MAOB, THOC3, SLC13A2, C10orf90, BORCS5,
SERP2, MEF2D, CLEC4M, BTBD18, NODAL, SERPINI2, FBXW5, VWF, STAT4, LRRC20, MCM2, LRPPRC, NT5C2, SDCCAG8, CMAS, TXLNA, ZNF586, FBXL9P, ZNF619, CD300E, TBXA2R, KLHL41, CD3G, PGBD2, AIMP2,
RHPN2, ELK4, NDUFB2, USP49, ANKRD52, SOCS7, SPRY4, CTSW, ELK1, ACSF2, ESRRB, QTGAL, KCNK4, KLHL34, PAF1, NEXN, CEP85L, STOML1, HPD, ZNF713, ATF3, LOC100506581, ARHGEF5, ATP5MF-PTCD1, ROMO1,
GRIA1, ATXN3, PRKAR2B, NAT16, ROBO1, CISD1, LIPT2, JAG2, ZNF627, ALKBH7, NECAB3, SHMT1, NXPE3, PHETA1, BNIP1, KRT74, TSPAN10, ZKSCAN7, NOS2, RPL13, HTR2A, POC1A, MYCBPAP, TMUB1, MACROH2A1,
DHRS3, NCOA3, RABL2A, FRMD8, CYP4F22, TASOR2, IFT27, PRSS21, OR2L13, SOCS3, MGAT1, RAB21, TRAT1, ITPRIPL1, FGL1, BRCC3, RO60, SLC12A8, DELE1, FXYD6, CPT1B, MAP3K7CL, MYH6, PPP1R12A, RAB38,
CELA3B, CNDP1, IREB2, HJV, AIFM3, RAD21L1, C1QTNF7, SLIT2, CFAP45, TTI1, SPANXD, GPR84, PSMG3, NPFF, LY75-CD302, RAB1A, CTNNAL1, NICOL1, PALLD, PLCH2, OR2L2, ZMYND10, LRRC14, TVP23A, PLCD1,
PAX6, BTN2A2, NEUROD1, PLD6, C1GALT1C1, CNKSR1, CHCHD10, TMPRSS3, GPATCH4, C12orf60, DICER1, TMC8, DENND3, ZFYVE28, NKAIN1, MGRN1, UBXN4, FECH, ERICH4, SLC7A8, IGHMBP2, SIM1, FCER2, PSMA5, MAFG,
RHCE, LOC440563, A4GNT, MALT1, LILRB5, PILRB, FCHSD1, KANK3, CLUL1, CCDC159, NUTF2, UPF2, SYT17, DRAP1, SULT6B1, CPSF3, TSKS, SST, SORD, PRKCZ, PRKCB, TTC39C, WFIKKN2, TBX1, DDX54,
SCHIP1, UGT1A1, DMAC2, LRP5, LMF2, FANCD2OS, ZNF587, MYCN, SPATA31A7, ZBTB48, TMC6, IL11RA, F11, VWA3A, ZNFX1, LCK, ANKRD13B, EARS2, CEP126, GALNT16, SPZ1, TUBGCP3, GLIPR2, RAB6B, EIF3I,
OR9Q1, SORBS1, HPS1, ACER1, EPCAM, TBP, WIPF2, XPR1, APOC2, NFAT5, PRR22, TSPAN18, SP100, PPP1R3F, SPPL2A, RBP7, PKP1, NEK6, NDUFA13, SLC13A4, EPYC, REC8, ERLIN2, SLC8A3, ABCG8,
LCE4A, CTRL, PIWIL2, CYB5R3, SLC22A4, CHADL, TCAF1, CNTD1, H2BC26, ISY1-RAB43, GRK4, FAM169BP, ZNF350, TFIP11, CCNB2, PCDHGA2, REEP6, TBCCD1, UPP2, TYK2, SLC23A3, TMEM130, TNFRSF13B, ADORA2B, APOE,
PQBP1, TCEA2, PMM1, ARFRP1, CTAG2, TPD52L2, ZHX3, BCL2L12, DUSP10, CFLAR, RBFOX1, FBXO2, NFIA, CGB8, RFX8, KEAP1, TMEM201, SAMTOR, WHR1, PPP2R3A, ST18, EDA, PLEKHA1, TMEM14A, BRCA1,
SOX2, ZNF70, HILPDA, PABPN1, HNRNPF, BLOC1S4, PPP1R15B, DDX52, TMEM233, GJB6, SSTR5, EPM2A, CDC42EP1, XAGE2, USP32, CLDN15, MMP15, IFNL2, TRIM66, KRT79, CYB561D1, ATP2B3, FAM204A, ATP2B2, DHDDS,
SLC25A45, ZRSR2, HVCN1, NSD2, ITIH4, ALK, RAB15, GUCA1B, PLXNB1, RNH1, IVNS1ABP, PRKCH, FAM234A, LSM12, KIRREL3, IL15, GALK1, TSLIG3C, ADRA1A, SMG7, CASTOR1, MAN2B2, ALX1, WDHD1, TPRX1,
SULT1A4, FBXL21P, EVA1A, PLEKHD1, C1orf174, IRGQ, COL7A1, TATDN1, IL37, MRPS18A, C1orf162, TEX9, C8G, ZSWIM3, JMJD1C, RDH11, PLCZ1, NUDT22, AKR7A2, KRTAP12-3, SH3BP1, CES2, TMEM82, EIPR1, OLFML2A,
ZNF562, ACCS, CKLF-CMTM1, CCDC117, GALNT10, HNRNPK, ZNF841, SMN1, ZNF483, IQCJ, ZFX, NUMA1, BIN3, SHFL, CYP1A2, ELP6, SLC6A3, KLHDC7B, TGFBI, CCM2L, NTF3, PSAP, CD46, EXOC1, OASL,
FAM156A, BTN2A1, OR56B1, NLRC3, WDR73, HSD11B2, CCDC77, TM2D3, SLITRK4, HAGH, FUT6, LRRC17, EDNRA, TASOR, SCAMP5, SDC1, ATP6V1G2, ZBTB22, DNMT3A, CEACAM1, SMARCAL1, CRTAC1, CDC45, RASL10A, GAL3ST1,
DDI2, PLEKHO2, VPS8, ZNF556, LYPD2, TEKT2, PPP1R16A, MEFV, AMACR, CYP26A1, PIGR, CYB561, ZCCHC9, CARD11, CD1C, IFIH1, GOLGA6L1, NR0B2, GNG7, NOS3, TSPAN17, PDE4DIP, USP30, DMRTC1, ANGPTL3,
NAGLU, OR2B2, GOLM2, ADH4, MAMLD1, ZNF821, KLK3, ACADVL, RBM6, MRPL51, EMC8, BCAN, MAD1L1, PLAGL2, TRIM46, PIGH, SLC15A2, IL18BP, LPAR5, PITX1, SYTL4, CDC25C, LPCAT2, BFSP2, MTMR8,
UPK1B, ADAMTS10, PLXNB2, C1QTNF4, ASIC2, NGLY1, CD1E, TOGARAM2, AKAP17A, MRPS2, USP6, CCL21, C5orf46, ZDHHC15, CLN3, L3MBTL2, GCGR, WSB1, NPM3, DRC5, TNXB, FRMD6, PLPPR2, CSRNP3, ZNF772,
VDAC3, PARP8, EPS8L3, SLC25A47, KRT82, ARHGAP8, SEC24C, TMEM129, ACAD10, RPTOR, ORAI2, OSR1, H2BC17, LOXHD1, ZFPM1, PTGES, RSRP1, GPSM1, AURKAIP1, RIN3, TBX10, KCNN1, ASTN2, RASGRP2, RPS29,
HNF4A, ACSS2, TUBB2B, PARVG, IL19, AGXT, UBXN6, SMC1A, APRG1, TNNT2, PIGV, MLST8, ATP8B4, RGS10, EIF4E3, SMN2, GLUL, H3C15, TENT4A, HSPA1B, GHRL, TTLL2, SLC2A4RG, FBLIM1, CCT7,
MAGEA2B, NEK11, JPH4, ABCC1, SRSF3, CIT, SEZ6, SLCO2B1, CTDSP2, KSR1, FZD9, ZNF426, MAGEA9, ODR4, HS3ST5, ACACA, HDAC5, ZNF514, SLC26A4, NME4, MAMDC4, SRRM5, ADAMTSL1, WDR54, HOXC8,
ERCC4, SESN3, MRTO4, POLR2C, ATP2B4, ADORA3, WNK4, COPA, MASTL, PLTP, PPP1R18, SLC4A7, SLC28A1, GMIP, SULT1A1, SPATC1, AURKC, B3GALNT1, MAFK, ATXN7L1, BRD8, KPNA6, BLOC1S2, CAPN11, NDUFS2,
CYFIP2, MUC16, ZNF563, HNRNPLL, EVPL, SPSB4, SUN1, SLC41A1, SEPTIN4, APC, MARCKSL1, EGFLAM, TFPI2, STPG2, VASP, OTX1, TRIM10, GNAL, GABRB2, DPH6, CD14, S100A1, TAPBP, RPL32, DCP1B,
SUGP2, FREY1, JCHAIN, MAB21L2, ACTN3, CDY1B, SLC16A14, PRRG2, GDAP2, TCEANC2, PUSL1, IRF5, RIT1, RPL36, NOL3, BTBD16, LRFN5, CAPN9, NRARP, GPR173, H2BC12, ZNF155, RAB34, FCN3, CYP11A1,
SGMS2, GIGYF2, PALM2AKAP2, VNN1, RUSC2, CHMP1A, RGN, TMEM59L, ZFAND2B, VDR, KRT80, ISOC2, ABCF2, CLPS, ERP27, SCGB3A1, NUPR1, FBLN2, HORMAD1, DPY19L1, RETN, DGKD, TASL, CNPY3, AQP2,
BEST1, DTNA, MPV17, ZFP57, APOBR, PPP1R1B, CLK3, OTUD7A, FARSA, SEMA4G, CEND1, DCXR, GUCA2B, GATA6, NUTM2D, ACSL1, CARINH, B3GNT2, MEAF6, GYPC, GRK2, ECEL1, HSPBP1, ZNF219, ACKR2,
ATP5PB, SUMF1, ABL2, CNIH1, MAGEB2, WDR18, HDDC2, HDAC9, MOB4, HSD3B2, CELF6, LZIC, NIPBL, DYRK3, KIF3B, GARIN3, CALML5, SYPL1, C11orf24, OPRD1, SPANXA2, ZC3H11A, SLC18A1, EIF4EBP2, HES6,
ENHO, BLVRA, FBXL12, SMAGP, TBC1D17, ORM2, MALSU1, GMPPB, RAD17, ANKRD35, METTL16, SPATA31C2, GZMH, TFCP2L1, WDR76, MAPKAPK2, EMILIN1, TMEM100, SPAG8, PNLIP, CCDC170, BPIFA2, NPIPB3, DOCK6, ICAM4,
CIAPIN1, GPR68, TATDN3, NSD1, B3GALT4, TRPM3, NMS, ELL2, DUOX1, BTG3, HSPD1, SIGLEC11, PHPT1, NAALADL1, GARIN1B, PSG1, LMNTD1, ETS1, CDIP1, BTNL9, GPRIN1, TAP1, SLC29A1, KRT33B, GREB1,
ENTPD1, PEX39, RPH3AL, SCRN2, NEDD1, RNF183, C17orf100, KCNC1, LHX3, TMIE, TMEM179, CAMK2N1, MYLK2, CHAT, AFM, JAGN1, GASK1B, NR2F6, CDC14B, RXRG, SHC4, MYH10, DNAJA1, CLEC4D, ITGB3,
FOXM1, SYTL2, USP20, CCL15, THOC5, ATG13, ODAD4, SYT15, ENTREP1, SYT2, TLE2, CEPT1, VCAM1, GPR137, ZSCAN10, GARIN5A, PROSER1, HDAC11, HES7, POU3F1, KCTD3, HELB, ASPA, LDHA, ARHGEF18,
PAK6, TTC38, UBE2L3, VLDLR, ZNF813, CENPT, PNMA3, CES3, TSLIG1, CLIC4, ADGRA3, LOC644538, APLNR, TRAPPC9, TRNT1, ADAMTSL2, XAGE3, CNOT8, MEIOB, EIF4EBP3, ALDH8A1, TAPT1, TGIF1, FCN2, TAMM41,
PHACTR3, ADH1A, FAM135B, C3orf22, C9orf152, PITX3, TMEM72, PTER, FHIT, BAIAP2L2, XYLT2, FER1L6, PLEKHA2, IST1, MAP3K5, CALHM3, GNL3, TMEM258, ZBED1, PNMA8B, DEFB106A, H2AC25, DEFB106B, C1R, SZT2,
CIDEA, DGCR2, ACBD5, CXCL13, ASPH, ARNT2, ADAD2, COMMD5, ZNRF3, TJP2, CINP, TLX3, MMP17, CRHR2, PGPEP1, LCP1, ERVFRD-1, ZNF610, LILRA6, RAB36, GCOM1, RPL28, YWHAG, SMARCD1, NEU3,
STRBP, ACTMAP, FGF3, CCDC175, ITIH1, LRIT3, RPL36A-HNRNPH2, ADK, COLQ, JHY, SMTNL1, CCDC74A, RSPH9, GTSF1, TARDBP, TMEM126B, LRRC38, CCDC120, KLF6, CDHR4, CXCL8, MFNG, SDHAF3, DIS3, MPP3,
MSANTD3, MACF1, SPMIP6, MYL11, FBXO32, CASP9, SLC26A6, LELP1, ZNF302, CCL11, FSTL4, ETNK1, AARS2, PSMB1, EPB41L2, BLTP3B, CHKA, PREB, CABP7, IMMT, UMODL1, ZNF683, HMGB3, FKBP10, GPS2,
WT1, PIGY, LRRC18, ATP6AP1, LAMP1, ZNHIT2, LSM10, ANKRD13A, EYA1, BMX, LIFR, GPAT2, POLR3D, EYA4, PACSIN2, KIF21A, EPN1, PPIF, CYP24A1, TUFT1, ZNF17, LAT2, KCNE1, SLC25A20, GPAM,
CLEC1A, RDH5, SCLY, TM4SF18, FAM131A, IL9, SCAND3, GRM7, DCANP1, PRMT5, LDLRAD2, SCD5, MFAP1, PTK6, SULT2B1, SLC22A6, ZNF160, ISG20, C6orf47, SEC14L2, CSH1, LIPT1, CHRNA1, SP110, TTF1,
GNAI1, FRAS1, WFDC5, PARP1, CACYBP, ABCB11, NLRC5, FEV, RTL8B, NIBAN1, ALPP, ZC3HAV1L, ELAPOR2, RPL34, TRIOBP, PMFBP1, GSE1, TUBA3D, PWP1, FRMD4A, NRL, GRAMD2B, ENTPD3, CETP, NIF3L1,
KALRN, SAP30BP, CENPS-CORT, CCDC180, BDH2, CERCAM, TMEM40, ZBTB42, RBM4, SPATA31A6, ABHD16B, MAST4, ZNF438, PPP1R14D, ZNF530, JAK2, DQX1, PLOD1, RAB3B, RASIP1, EPAS1, RGS3, LTA, EED, SCGB1A1,
CDC42EP4, KCTD20, AIMP1, RIMBP3B, FCAR, SLC35E1, TMEM200B, SPDYE5, MCF2L, MNT, RGL2, CCL19, NTNG1, MEAK7, PSMG1, EFCAB9, ABCC8, PSMA3, ENTREP3, PKLR, SULT1C2, FCHO1, VSX2, FADS2, ATP5MJ,
CD244, TMEM8B, CBFB, ZDHHC12, STAR, ANKRD22, PAX8, OR6A2, PLSCR1, PLPP2, SSC4D, ERRFI1, NR2E3, KRT6B, LGALS16, FSTL3, PLA2G4F, NUDT16, OMD, CALCR, CD53, EPDR1, FZR1, ZNF606, LZTR1,
SPIB, TMEM31, MFSD2A, POPDC1, ABHD14A, RSPH6A, VSIG2, RSAD1, CIBAR1, NXPH4, MPPED1, IAH1, TNNI3, GSTA5, MRPL34, PLEKHG4, BAIAP3, CYP2D6, TRPV4, SLC26A11, NHEJ1, IKBKE, LNX1, SCN1B, CDCP2,
APOA4, LORICRIN, MSANTD1, AFG1L, C3orf62, ZAP70, SOWAHA, FCSK
